Organism: Homo sapiens
Source: Harmonizome dataset DisGeNET Gene-Phenotype Associations
Set type: phenotype
Association: gene-phenotype associations curated from genetic association studies
Measurement: genetic association by data aggregation from genome-wide association and other genetic association studies

Genes (40):
ADAMTS13, AIP, BCOR, CALR, CD109, CHST14, F13A1, F13B, F2, FIP1L1, GFI1B, GGCX, GP1BA, GP1BB, GP6, IFNG, IRF2BP2, ITGA2, ITGA2B, ITGB3, JAK2, MPL, NABP1, NPM1, NUMA1,
P2RY12, PML, PRF1, PRKAR1A, RARA, SBDS, STAT3, STAT5B, TBL1XR1, TBXA2R, TBXAS1, TERT, TET2, USP8, ZBTB16

Gene list: Ecchymosis
Link: https://www.disgenet.org/browser/0/1/0/C0013491
